Organism: Homo sapiens
Source: miEAA, miRTarBase mature

microRNAs (3):
- hsa-miR-193b-3p
- hsa-miR-24-3p
- hsa-miR-7-5p

microRNA set: DUS1L
